Organism: Mus musculus
Source: MSigDB 2026.2.Mm, GO biological process

Members (38):
Alox5, Capn1, Ccl21a, Ccl21b, Ccl25, Ccl28, Ccr2, Chst2, Chst4, Cxcl12, Efnb2, Elane, Epha4, Ets1, Fut4, Fut7, Fut9, Gcnt1, Gp1ba, Icam1, Il6, Irak1, Itga4, Itgb2, Klf4,
Mdk, Nfat5, Pawr, Ptafr, Rela, Rhoa, Sele, Sell, Selp, St3gal4, Tnf, Traf6, Zdhhc21

Set: GOBP_REGULATION_OF_LEUKOCYTE_ADHESION_TO_VASCULAR_ENDOTHELIAL_CELL
regulation of leukocyte adhesion to vascular endothelial cell
Exact source: GO:1904994
